Organism: Xenopus laevis
Source: Alliance of Genome Resources disease annotations
Evidence codes: IEA electronic annotation

Associated genes (2):
- sall1.S (spalt-like transcription factor 1 S homeolog): implicated via orthology, IEA based on SALL1 (Hsa)
- sall1.L (spalt-like transcription factor 1 L homeolog): implicated via orthology, IEA based on SALL1 (Hsa)

Disease: middle lobe syndrome
A lung disease that is defined as a recurrent or chronic collapse of the right middle lobe, right upper lobe or lingula of the lung. It is caused by endobronchial tumour, granulomatous infections, lymphadenopathy, foreign bodies, endobronchial silicotic nodules, inspissated mucus associated with cystic fibrosis or inflammation as a result of an infection.
Identifier: DOID:2810
Synonyms: Brock's syndrome; Brocks Syndrome; Brock Syndrome; middle lobe syndromes
Parent terms: is a syndrome; is a lung disease; is a Pulmonary Atelectasis
